microRNA set: acetyl-CoA metabolic process (GO:0006084)
Species: Mus musculus
Database: miEAA, GO Annotations indirect mature

microRNAs (9):
- mmu-miR-122-5p
- mmu-miR-124-3p
- mmu-miR-136-5p
- mmu-miR-15a-5p
- mmu-miR-26a-5p
- mmu-miR-297a-5p
- mmu-miR-425-5p
- mmu-miR-7b-5p
- mmu-miR-9-5p
